WWP1
Homo sapiens, Enrichr library BioPlex 2017

Set type: proteins that physically interact with the named protein or belong to its complex
Resource: http://bioplex.hms.harvard.edu/

Genes (15):
ARRDC1 ARRDC3 CPSF6 ENTREP1 ENTREP3 ILDR1 LDLRAD4 SARAF SPART TMEM255A TMEM255B TMEM51 TNFRSF19 TXNIP WBP1
